Dioscorea japonica: curated Gene Ontology annotations
Source: UniProt-GOA
Evidence codes: IC inferred by curator; IDA direct assay; IEP expression pattern; ISS sequence or structural similarity

carbon utilization (biological process, GO:0015976)
- dioA3 (Dioscorin dioA3): involved in, IC PMID:22195572; involved in, IC PMID:25747844

cellular oxidant detoxification (biological process, GO:0098869)
- dioA3: involved in, IC PMID:22796748

cellular response to carbon dioxide (biological process, GO:0071244)
- dioA3: involved in, IC PMID:22195572; involved in, IC PMID:25747844

positive regulation of gene expression (biological process, GO:0010628)
- dioA3: involved in, IEP PMID:22796748

positive regulation of phagocytosis (biological process, GO:0050766)
- dioA3: involved in, IDA PMID:22796748

response to oxygen radical (biological process, GO:0000305)
- dioA3: involved in, IC PMID:22195572

L-ascorbic acid binding (molecular function, GO:0031418)
- dioA3: enables, IDA PMID:25747844

antioxidant activity (molecular function, GO:0016209)
- dioA3: enables, IDA PMID:22796748

carbonate dehydratase activity (molecular function, GO:0004089)
- dioA3: enables, IDA PMID:22195572; enables, IDA PMID:25747844

monodehydroascorbate reductase (NADH) activity (molecular function, GO:0016656)
- dioA3: enables, IDA PMID:22195572

protein homodimerization activity (molecular function, GO:0042803)
- dioA3: enables, ISS

serine-type endopeptidase inhibitor activity (molecular function, GO:0004867)
- dioA3: enables, IDA PMID:22195572
